# alopecia areata

Organism: Rattus norvegicus
Source: Alliance of Genome Resources disease annotations
Evidence codes: IEA electronic annotation

An autoimmune disease resulting in the loss of hair on the scalp and elsewhere on the body initially causing bald spots.

Associated genes (23):
- Cchcr1 (coiled-coil alpha-helical rod protein 1): implicated via orthology, IEA based on Cchcr1 (Mmu)
- Ctla4 (cytotoxic T-lymphocyte-associated protein 4): implicated via orthology, IEA based on CTLA4 (Hsa)
- Dnmt1 (DNA methyltransferase 1): marker via orthology, IEA based on DNMT1 (Hsa)
- Ehmt2 (euchromatic histone lysine methyltransferase 2): marker via orthology, IEA based on EHMT2 (Hsa)
- Hdac1 (histone deacetylase 1): marker via orthology, IEA based on HDAC1 (Hsa)
- Hdac1l (histone deacetylase 1-like): marker via orthology, IEA based on HDAC1 (Hsa)
- Hdac2 (histone deacetylase 2): marker via orthology, IEA based on HDAC2 (Hsa)
- Hdac7 (histone deacetylase 7): marker via orthology, IEA based on HDAC7 (Hsa)
- Il18 (interleukin 18): implicated via orthology, IEA based on IL18 (Hsa)
- Il1rn (interleukin 1 receptor antagonist): implicated via orthology, IEA based on IL1RN (Hsa)
- Il2 (interleukin 2): implicated via orthology, IEA based on IL2 (Hsa)
- Kdm1a (lysine demethylase 1A): marker via orthology, IEA based on KDM1A (Hsa)
- Kdm4a (lysine demethylase 4A): marker via orthology, IEA based on KDM4A (Hsa)
- Kdm4b (lysine demethylase 4B): marker via orthology, IEA based on KDM4B (Hsa)
- Kdm4c (lysine demethylase 4C): marker via orthology, IEA based on KDM4C (Hsa)
- Kdm5a (lysine demethylase 5A): marker via orthology, IEA based on KDM5A (Hsa)
- Mx1 (MX dynamin like GTPase 1): implicated via orthology, IEA based on MX1 (Hsa)
- Mx2 (MX dynamin like GTPase 2): implicated via orthology, IEA based on MX1 (Hsa)
- Notch4 (notch receptor 4): implicated via orthology, IEA based on NOTCH4 (Hsa)
- Ptpn22 (protein tyrosine phosphatase, non-receptor type 22): implicated via orthology, IEA based on PTPN22 (Hsa)
- RT1-B (RT1 class II, locus B): implicated via orthology, IEA based on HLA-DQB1 (Hsa)
- RT1-Ba (RT1 class II, locus Ba): implicated via orthology, IEA based on HLA-DQA1 (Hsa)
- RT1-Bb (RT1 class II, locus Bb): implicated via orthology, IEA based on HLA-DQB1 (Hsa)

Identifier: DOID:986
Synonyms: alopecia circumscripta; circumscribed alopecia
Parent terms: is a autoimmune disease of skin and connective tissue; is a alopecia
